Organism: Homo sapiens
Source: Enrichr library DepMap CRISPR GeneDependency CellLines 2023
Set type: genes whose CRISPR knockout reduces the fitness of a cancer cell line
Resource: https://depmap.org/

Genes (551):
GATAD2A, NOTO, ZNF91, BRMS1, TEX19, MIX23, C19orf25, WAPL, STRIP1, SLF2, MYG1, KCNJ9, REXO1, ZBTB39, INTS4, ZNF687, AGPAT2, NRBF2, TRIM28, METTL1, CRYGD, MZF1, USP1, MEIOC, CHTOP,
LCN8, CRAT, TEAD1, B4GALT7, RCC1L, BRPF1, TWNK, EXT1, STK11, CPOX, INHBE, ARTN, TRAPPC13, FGFR1OP2, ERAL1, RAB25, TEKT2, KRTAP5-3, FAM168A, ZNF322, DIAPH3, ACD, FAM89B, ATXN2L, DYNC2I2,
PCNP, FCRL6, HOXA9, MRPS25, DROSHA, COG4, MCMBP, METTL17, ARPC5, MYCBPAP, TMEM52, UBIAD1, ZBTB45, CCDC87, TNNT2, SCG5, COX6B1, MRPL17, RAB6A, TGFBRAP1, SLC27A4, C2orf68, RPS2, GGTLC1, FAM50A,
C16orf86, TPM3, TEDC1, GCAT, THRSP, E2F1, ABHD17A, COXFA4, SDF2, FOSL1, RAB5C, TOR4A, MBTD1, EXTL3, YEATS2, PRKAR1A, TRMT10C, SRCIN1, ZMYND8, RPL6, EFNA3, MYO1A, RILP, EPOP, MRPS35,
RPL7L1, PSME3, RELA, SVBP, LARS2, LRRC37B, DDX19A, TCERG1, PDCD5, AVIL, HSBP1, NAALADL1, PSTK, ZFYVE1, MRPS26, PEF1, KLF16, ZBTB12, BGLAP, SUMO1, NAF1, GABARAP, ARPC2, CDC42SE1, EIF5AL1,
HSF1, TMEM53, GLRX5, LIMD2, ATMIN, UBA6, CCDC17, TSFM, UQCC3, WAC, STRC, LCN10, MRPL18, MEAF6, ATP5MC2, TTC7B, TAF13, UTP14A, LDB1, NUDT17, VPS54, MDH2, MRPL14, PRDX2, SPAG5,
TYW1B, H3-3B, YIPF3, VCL, SOX10, ZNF273, FARS2, HSPA14, MSH2, ANP32E, TPRKB, PRUNE1, SDHAF1, PC, RAB34, EXTL2, GPI, ITGAV, RSPH9, POU2F1, CDCA3, COA7, OGA, SFTPB, ADAT3,
SOWAHC, RCOR2, OS9, GPBP1L1, VPS4A, PIGS, QRSL1, CIC, PROCA1, LST1, SAMD4B, POT1, LMNA, BICDL2, JTB, INS, UFM1, VPS16, DNAJA1, SMPD4, AARS2, MRM2, RHOC, VTI1B, FAM222B,
P2RY6, TYRO3, RSAD1, RIT1, CCDC9, RPL21, SSR2, ATP5ME, MDM4, EAF1, KCNK7, PHF12, RPL36A, TIGD3, PUM3, DUSP22, PDK2, NSUN5, MRPL44, KCNK13, GON4L, IPO4, UNC50, ARF1, SGCA,
MRPS18B, DDN, ZNRD2, SLC22A5, NUP35, MRPL58, JUN, FAM25A, KIFBP, MDM2, CTTN, UNC119, MYO15A, SERINC4, MED24, ARHGEF5, SLC29A2, VDAC3, NPM1, COMT, RRN3, PGGHG, VOPP1, BAP1, SPRR1B,
FANCL, TBL1XR1, WDR70, SUZ12, RAB1A, SNRPD3, IMMT, AIFM1, RBM12, RPL15, SPATA32, NFKBIE, B3GNT6, BLTP2, MPRIP, SAP130, CCDC88B, EEF1A1, KRTAP21-1, FGF19, COX5B, RNF40, PAQR6, KRTAP10-9, CCL26,
NDUFS1, FRS2, RAD23A, TBC1D10C, RBSN, UBC, YJEFN3, RTTN, PNKP, SLC34A3, SPCS1, MRPL47, SETD5, CYFIP1, UBE2D4, NSMCE4A, UBA5, KRTCAP2, PPM1D, COASY, ABHD11, CKS2, RANBP3, GPAT2, CA5A,
LMBR1L, CACNB3, THOC6, KMT5B, CSK, LIX1L, PDCL, MUS81, EGR2, MRPL23, DHRS13, MARK2, UQCRB, SSBP3, HIKESHI, MYL6, ENDOG, SAMD14, USE1, UFC1, TAF6L, ILK, ZFP36L1, WNT1, EEF1AKMT3,
KRTAP9-6, RRAGA, PKN3, H2AC8, TOX4, SLFNL1, AURKAIP1, TSSK3, MAP3K11, ARHGAP27, ANKS6, COL1A1, ZNF428, GOSR1, ARFGEF1, IER3IP1, LAGE3, AHCYL1, IL9R, YWHAZ, TRMT2A, RPL13A, PPCS, PTK2, ACOT1,
ADH5, DOLK, ATP5PO, TOR1AIP2, VANGL2, ARAP1, ALX3, GCN1, TRIM46, WDR36, PCNX3, ATP23, PYM1, KAT7, LCE1F, RPS10, PLAUR, VWCE, TEKT4, CALML6, NSUN4, SCYL1, KPNA4, MEF2D, NISCH,
HJV, H4C1, CERCAM, ASNS, LTBP3, PSEN1, DDX31, SLIRP, TUBB4B, CDS2, NDUFB1, C3orf38, LSM12, YWHAG, ADAM11, TEFM, EPS8L3, SUMO2, TMEM270, RPL23A, GRAP, ITM2B, KIF18B, HAPLN2, SNTA1,
SYT11, TEDC2, REST, PTCD1, RARS2, ZNF593, PLEKHB1, CHRDL2, MALL, PRRC2A, CHCHD5, DVL1, MTIF2, LCE2C, CNIH2, RNASEH2A, PTBP1, QRICH1, FANCI, HNRNPA1, TOR2A, RPP25L, NUP188, LGALS9, HENMT1,
MSL1, ABHD15, TSACC, TLCD1, FGFR1, GRN, CERS2, ATXN7L3, PGBDF, CLDN6, CFAP97D1, NASP, APLP1, HSD17B10, ITGB5, SDHAF2, DPH1, ZNF285, FERMT2, LCN15, MORF4L1, UBAP2L, ATP8B2, LSM14A, DOLPP1,
BAZ1B, DAXX, ZFP69, MRPL22, ELMO2, HNRNPA2B1, DPM2, PIN4, MTA2, XYLT2, ICE2, ARHGAP11A, HEATR3, YPEL3, UFL1, FAAP24, MAP1LC3B2, TDP1, ARMC10, JAZF1, SLC25A38, DCAKD, RNF123, PEX11B, TLN1,
KLHDC8A, MRPL50, C9orf78, CARM1, CHAD, MRPS28, SACK1E, RIC8A, PPY, TADA2A, CRACDL, SOCS3, NME2, DRAP1, METTL15, DNAAF5, CCDC137, TM7SF2, HOXB9, DPCD, HEATR5B, SCRT1, BTAF1, UBR5, ATAD3A,
SLC35B2, TBC1D13, FBXO41, MLX, PLEKHM1, NCKAP1, THBS3, GNB3, RHPN1, LCE3A, WARS2, LIN37, DHX30, PRADC1, RPSA, CDC25B, SMG1, EXT2, SURF2, KMT2B, HAP1, TNS2, ALG8, CDH2, NEK8,
TAF1D, SAR1A, C1QBP, KRT8, SCNM1, PINX1, RPL22L1, SIPA1, CDK6, EPN3, PPM1G, WDR48, FCGR1A, SUOX, POLR1G, WDR89, DIDO1, POM121, DNAJB6, ATP5PF, TGFBR2, AGL, EIF4H, ZNF217, RPL35A,
WWTR1

Gene list: A-172
